# ssea4

Organism: Homo sapiens
Source: Harmonizome dataset GeneRIF Biological Term Annotations
Set type: biological term
Association: gene-biological term associations from literature-supported statements describing functions of genes
Measurement: association by literature curation

Genes (10):
- DAZL (deleted in azoospermia like)
- FUT4 (fucosyltransferase 4)
- FZD9 (frizzled class receptor 9)
- GDF11 (growth differentiation factor 11)
- MSTN (myostatin)
- NANOG (Nanog homeobox)
- NEWENTRY
- POU5F1 (POU class 5 homeobox 1)
- SMAD2 (SMAD family member 2)
- SMAD3 (SMAD family member 3)
